Organism: Homo sapiens
Source: GenCC gene-disease validity submissions

Genes (2):
- AP1S3 (adaptor related protein complex 1 subunit sigma 3): supportive (autosomal dominant, Orphanet) PMID:24791904
- IL36RN (interleukin 36 receptor antagonist): supportive (autosomal dominant, Orphanet) PMID:23303454

Disease: palmoplantar pustulosis
Identifier: MONDO:0015597
